Organism: Gallus gallus
Source: Gene Ontology annotations
Aspect: biological process
Evidence codes: IEA electronic annotation

Genes annotated directly (1):
- COMMD1: involved in, IEA

Further genes annotated to more specific terms (5):
ANKRD9, ARF1, ATP7A, ATP7B, CP

GO term: copper ion homeostasis
Any process involved in the maintenance of an internal steady state of copper ions within an organism or cell.
Identifier: GO:0055070
Parent terms: is a monoatomic cation homeostasis; is a inorganic ion homeostasis
Child terms with annotated genes: intracellular copper ion homeostasis (5)
